Transcription factor: Tead1 (TEA domain family member 1)
Species: Mus musculus
Database: TFLink, small-scale evidence

Targets (1):
- Acta1 (actin alpha 1, skeletal muscle): inferred by curator [ORegAnno]; PMID 7814403, 26578589
